Disease: Hermansky-Pudlak syndrome 2
Species: Mus musculus
Database: Alliance of Genome Resources disease annotations
Description: A Hermansky-Pudlak syndrome that has material basis in homozygous or compound heterozygous mutation in the gene encoding the beta-3A subunit of the AP3 complex (AP3B1) on chromosome 5q14.1.
Identifier: DOID:0060540
Synonyms: Hermansky-Pudlak syndrome with neutropenia; HPS2; Platelet defects and oculocutaneous albinism
Parent terms: is a Hermansky-Pudlak syndrome
Evidence codes: IEA electronic annotation; TAS traceable author statement

Associated genes (2):
- Ap3b1 (adaptor-related protein complex 3, beta 1 subunit): implicated, TAS (Ap3b1<pe-rim2>) PMID:9434937 | implicated via orthology, IEA based on AP3B1 (Hsa)
- Ap3d1 (adaptor-related protein complex 3, delta 1 subunit): implicated, TAS (Ap3d1<mh>) PMID:1912584
